decreased gene conversion at mitotic DNA replication fork barriers
Schizosaccharomyces pombe, PomBase single-locus phenotype annotations

A cellular process phenotype in which the frequency of gene conversion at replication fork barriers is decreased.

Identifier: FYPO:0006921
Synonyms: decreased gene conversion at mitotic DNA replication fork barriers during vegetative growth; reduced gene conversion at mitotic DNA replication fork barriers
Parent terms: is a decreased gene conversion during vegetative growth; is a decreased DNA recombination at mitotic DNA replication fork barriers

Genes whose perturbation gives this phenotype (2):
- mto1 (gamma tubulin complex linker Mto1): mto1delta (deletion, cell growth assay) PMID:31483748
- rad51 (RecA family recombinase RAD51): rad51delta (deletion, reporter gene assay) PMID:31149897; rad51delta (deletion, reporter gene assay) PMID:28586299
